P-loop containing nucleoside triphosphate hydrolase
Homo sapiens, Harmonizome dataset InterPro Predicted Protein Domain Annotations

Link: https://www.ebi.ac.uk/interpro/entry/IPR027417
Set type: protein domain
Association: protein-protein domain associations by sequence similarity to domain signatures
Measurement: association by computational motif search

Genes (845):
AAGAB, ABCA1, ABCA10, ABCA12, ABCA13, ABCA2, ABCA3, ABCA4, ABCA5, ABCA6, ABCA7, ABCA8, ABCA9, ABCB1, ABCB10, ABCB11, ABCB4, ABCB5, ABCB6, ABCB7, ABCB8, ABCB9, ABCC1, ABCC10, ABCC11,
ABCC12, ABCC2, ABCC3, ABCC4, ABCC5, ABCC6, ABCC8, ABCC9, ABCD1, ABCD2, ABCD3, ABCD4, ABCE1, ABCF1, ABCF2, ABCF3, ABCG1, ABCG2, ABCG4, ABCG5, ABCG8, ADCY10, ADSS1, ADSS2, AFG1L,
AFG2A, AFG2B, AFG3L2, AGAP1, AGAP2, AGAP3, AGAP9, AK1, AK2, AK3, AK5, AK6, AK7, AK8, AK9, APAF1, AQR, ARF1, ARF3, ARF4, ARF5, ARF6, ARFRP1, ARHGAP35, ARHGAP5,
ARL1, ARL10, ARL11, ARL13A, ARL13B, ARL14, ARL15, ARL16, ARL17B, ARL2, ARL3, ARL4A, ARL4C, ARL4D, ARL5A, ARL5B, ARL5C, ARL6, ARL8A, ARL8B, ARL9, ASCC3, ASPM, ATAD1, ATAD2,
ATAD2B, ATAD3A, ATAD3B, ATAD3C, ATAD5, ATL1, ATL2, ATL3, ATP5F1A, ATP5F1B, ATP6V1A, ATP6V1B1, ATP6V1B2, ATRX, BCS1L, BLM, BMS1, BRIP1, BTAF1, CACNB1, CACNB2, CACNB3, CACNB4, CAMTA1, CARD10,
CARD11, CARD14, CASK, CDC42, CDC6, CENPE, CFTR, CHD1, CHD1L, CHD2, CHD3, CHD4, CHD5, CHD6, CHD7, CHD8, CHD9, CHST1, CHST15, CHST2, CHST3, CHST4, CHST5, CHST6, CHST7,
CHTF18, CIITA, CLP1, CLPB, CLPX, CMPK1, CMPK2, CMSS1, CNP, COASY, CPLANE2, CTPS1, CTPS2, DAP3, DAPK1, DCAKD, DCK, DDX1, DDX10, DDX11, DDX17, DDX18, DDX19A, DDX19B, DDX20,
DDX21, DDX23, DDX24, DDX25, DDX27, DDX28, DDX31, DDX39A, DDX39B, DDX3X, DDX3Y, DDX4, DDX41, DDX42, DDX43, DDX46, DDX47, DDX49, DDX5, DDX50, DDX51, DDX52, DDX53, DDX54, DDX55,
DDX56, DDX59, DDX6, DDX60, DDX60L, DGUOK, DHX15, DHX16, DHX29, DHX30, DHX32, DHX33, DHX34, DHX35, DHX36, DHX37, DHX38, DHX40, DHX57, DHX58, DHX8, DHX9, DICER1, DIRAS1, DIRAS2,
DIRAS3, DLG1, DLG2, DLG3, DLG4, DLG5, DMC1, DNA2, DNAH1, DNAH10, DNAH11, DNAH12, DNAH14, DNAH2, DNAH3, DNAH5, DNAH6, DNAH7, DNAH8, DNAH9, DNAJC27, DNHD1, DNM1, DNM1L, DNM2,
DNM3, DQX1, DRC11, DRG1, DRG2, DSEL, DTYMK, DYNC1H1, DYNC1LI1, DYNC1LI2, DYNC2H1, DYNC2LI1, EEF1A1, EEF1A2, EEF2, EEFSEC, EFL1, EFTUD2, EHD1, EHD2, EHD3, EHD4, EIF2S3, EIF4A1, EIF4A2,
EIF4A3, EIF5B, ELP4, EP400, ERAL1, ERAS, ERCC2, ERCC3, ERCC6, ERCC6L, ERCC6L2, FANCM, FBH1, FIGN, FIGNL1, FIGNL2, GAL3ST1, GAL3ST2, GAL3ST3, GAL3ST4, GBP1, GBP2, GBP3, GBP4, GBP5,
GBP6, GBP7, GEM, GET3, GFM1, GFM2, GIMAP1, GIMAP2, GIMAP4, GIMAP5, GIMAP6, GIMAP7, GIMAP8, GIMD1, GNA11, GNA12, GNA13, GNA14, GNA15, GNAI1, GNAI2, GNAI3, GNAL, GNAO1, GNAQ,
GNAS, GNAT1, GNAT2, GNAT3, GNAZ, GNL1, GNL2, GNL3, GNL3L, GPN1, GPN2, GPN3, GSPT1, GSPT2, GTPBP1, GTPBP10, GTPBP2, GTPBP3, GTPBP4, GTPBP6, GTPBP8, GUF1, GUK1, HBS1L, HELB,
HELLS, HELQ, HELZ2, HFM1, HLTF, HNRNPU, HNRNPUL1, HNRNPUL2, HRAS, HS2ST1, HS3ST1, HS3ST2, HS3ST3A1, HS3ST3B1, HS3ST4, HS3ST5, HS3ST6, HS6ST1, HS6ST2, HS6ST3, HYDIN, IDNK, IFI44, IFI44L, IFIH1,
IFT22, IFT27, IGHMBP2, INO80, IQCB1, IQCN, IQGAP1, IRGC, IRGM, KATNA1, KATNAL1, KATNAL2, KIF11, KIF12, KIF13A, KIF13B, KIF14, KIF15, KIF16B, KIF17, KIF18A, KIF18B, KIF19, KIF1A, KIF1B,
KIF1C, KIF20A, KIF20B, KIF21A, KIF21B, KIF22, KIF23, KIF24, KIF25, KIF26A, KIF26B, KIF27, KIF2A, KIF2B, KIF2C, KIF3A, KIF3B, KIF3C, KIF4A, KIF4B, KIF5A, KIF5B, KIF5C, KIF6, KIF7,
KIF9, KIFC1, KIFC2, KIFC3, KRAS, KTI12, LOC100507855, LOC101929857, LONP1, LONP2, LRGUK, LRRIQ1, LRRK1, LRRK2, LSG1, MAGI1, MAGI2, MAGI3, MCM2, MCM3, MCM4, MCM5, MCM6, MCM7, MCM8,
MCM9, MDN1, MFHAS1, MFN1, MFN2, MMAA, MOV10, MOV10L1, MPP1, MPP2, MPP3, MPP4, MPP7, MRAS, MSH2, MSH3, MSH4, MSH5, MSH6, MTG1, MTG2, MTHFD1, MTHFD1L, MTIF2, MTREX,
MX1, MX2, MYH1, MYH10, MYH11, MYH13, MYH14, MYH15, MYH2, MYH3, MYH4, MYH6, MYH7, MYH7B, MYH8, MYH9, MYO10, MYO15A, MYO16, MYO18A, MYO18B, MYO19, MYO1A, MYO1B, MYO1C,
MYO1D, MYO1E, MYO1F, MYO1G, MYO3A, MYO3B, MYO5A, MYO5B, MYO5C, MYO6, MYO7A, MYO7B, MYO9A, MYO9B, N4BP2, N4BP2L1, N4BP2L2, NAIP, NAV1, NAV2, NAV3, NDST1, NDST2, NDST3, NDST4,
NDUFA10, NKIRAS1, NKIRAS2, NLRC4, NLRC5, NLRP1, NLRP10, NLRP12, NLRP13, NLRP14, NLRP2, NLRP3, NLRP4, NLRP5, NLRP6, NLRP7, NLRP8, NLRP9, NMRK1, NMRK2, NOA1, NOD2, NPHP3, NRAS, NSF,
NTPCR, NUBP1, NUBP2, NUBPL, NUGGC, NVL, NWD1, NWD2, OLA1, OPA1, ORC1, ORC4, ORC5, PALS1, PALS2, PAPSS1, PAPSS2, PARPBP, PEX1, PEX6, PFKFB1, PFKFB2, PFKFB3, PFKFB4, PIF1,
PMVK, PNKP, POLQ, PSMC1, PSMC2, PSMC3, PSMC4, PSMC5, PSMC6, PSTK, RAB10, RAB11A, RAB11B, RAB12, RAB13, RAB14, RAB15, RAB17, RAB18, RAB19, RAB1A, RAB1B, RAB20, RAB21, RAB22A,
RAB23, RAB24, RAB25, RAB26, RAB27A, RAB27B, RAB28, RAB29, RAB2A, RAB2B, RAB30, RAB31, RAB32, RAB33A, RAB33B, RAB34, RAB35, RAB36, RAB37, RAB38, RAB39A, RAB39B, RAB3A, RAB3B, RAB3C,
RAB3D, RAB40A, RAB40AL, RAB40B, RAB40C, RAB41, RAB42, RAB43, RAB4A, RAB4B, RAB5A, RAB5B, RAB5C, RAB6A, RAB6B, RAB6C, RAB7A, RAB7B, RAB8A, RAB8B, RAB9A, RAB9B, RABL2A, RABL2B, RABL3,
RABL6, RAC1, RAC2, RAC3, RAD17, RAD50, RAD51, RAD51B, RAD51C, RAD51D, RAD54B, RAD54L, RAD54L2, RALA, RALB, RAN, RAP1A, RAP1B, RAP2A, RAP2B, RAP2C, RASD1, RASD2, RASEF, RASL10A,
RASL10B, RASL11A, RASL11B, RASL12, RECQL, RECQL4, RECQL5, REM1, REM2, RERG, RERGL, RFC1, RFC2, RFC3, RFC4, RFC5, RHEB, RHEBL1, RHOA, RHOB, RHOBTB1, RHOBTB2, RHOBTB3, RHOC, RHOD,
RHOF, RHOG, RHOH, RHOJ, RHOQ, RHOT1, RHOT2, RHOU, RHOV, RIGI, RIT1, RIT2, RND1, RND2, RND3, RNF112, RNF213, RRAD, RRAGA, RRAGB, RRAGC, RRAGD, RRAS, RRAS2, RTEL1,
RUVBL1, RUVBL2, SAMD9, SAR1A, SAR1B, SBNO1, SBNO2, SEPTIN1, SEPTIN10, SEPTIN11, SEPTIN12, SEPTIN14, SEPTIN2, SEPTIN3, SEPTIN4, SEPTIN5, SEPTIN6, SEPTIN7, SEPTIN8, SEPTIN9, SETX, SHPRH, SKIC2, SLFN11, SLFN13,
SLFN14, SLFN5, SMARCA1, SMARCA2, SMARCA4, SMARCA5, SMARCAD1, SMARCAL1, SMC1A, SMC1B, SMC2, SMC3, SMC4, SMC5, SMC6, SMG9, SNRNP200, SPAST, SPATA17, SPEF2, SPG7, SRCAP, SRL, SRP54, SRPRA,
SRPRB, STARD9, SULT1A1, SULT1A2, SULT1B1, SULT1C2, SULT1C3, SULT1C4, SULT1E1, SULT2A1, SULT2B1, SULT4A1, SULT6B1, SUPV3L1, SWSAP1, TANC1, TANC2, TAP1, TAP2, TDRD12, TDRD9, TEP1, THNSL1, TJP1, TJP2,
TJP3, TK1, TK2, TOR1A, TOR1B, TOR2A, TOR3A, TOR4A, TPST1, TPST2, TRANK1, TRIM23, TRIP13, TRIT1, TTF2, TUFM, TWNK, UCK1, UCK2, UCKL1, UPF1, URGCP, UST, UTP25, VCP,
VPS4A, VPS4B, VWA8, WRN, WRNIP1, WSCD1, WSCD2, XRCC2, XRCC3, YLPM1, YME1L1, YTHDC2, ZFYVE1, ZGRF1, ZNFX1, ZNG1A, ZNG1B, ZNG1E, ZNG1F, ZRANB3
